Organism: Rattus norvegicus
Source: Alliance of Genome Resources disease annotations
Evidence codes: IEA electronic annotation

Associated genes (1):
- Prdm8 (PR/SET domain 8): implicated via orthology, IEA based on PRDM8 (Hsa)

Disease: progressive myoclonus epilepsy 10
A progressive myoclonus epilepsy characterized by onset of progressive myoclonus, ataxia, spasticity, dysarthria, and cognitive decline in the first decade of life that has material basis in homozygous or compoud heterozygous mutation in the PRDM8 gene on chromosome 4q21.21.
Identifier: DOID:0111445
Synonyms: early-onset Lafora body disease; EPM10; progressive myoclonic epilepsy 10
Parent terms: is a autosomal recessive disease; is a progressive myoclonus epilepsy
